# Tramadol Action Action Pathway

Organism: Homo sapiens
Source: SMPDB, Enrichment Map gene sets

Genes (30):
- ADRA1A (adrenoceptor alpha 1A)
- ATP1A1 (ATPase Na+/K+ transporting subunit alpha 1)
- ATP1A2 (ATPase Na+/K+ transporting subunit alpha 2)
- ATP1A3 (ATPase Na+/K+ transporting subunit alpha 3)
- ATP1A4 (ATPase Na+/K+ transporting subunit alpha 4)
- ATP1B1 (ATPase Na+/K+ transporting subunit beta 1)
- ATP1B2 (ATPase Na+/K+ transporting subunit beta 2)
- ATP1B3 (ATPase Na+/K+ transporting subunit beta 3)
- ATP1B4 (ATPase Na+/K+ transporting family member beta 4)
- CACNA1A (calcium voltage-gated channel subunit alpha1 A)
- CACNA2D2 (calcium voltage-gated channel auxiliary subunit alpha2delta 2)
- CACNB1 (calcium voltage-gated channel auxiliary subunit beta 1)
- CHRNA4 (cholinergic receptor nicotinic alpha 4 subunit)
- CHRNB2 (cholinergic receptor nicotinic beta 2 subunit)
- DRD1 (dopamine receptor D1)
- FXYD2 (FXYD domain containing ion transport regulator 2)
- GRIN1 (glutamate ionotropic receptor NMDA type subunit 1)
- GRIN2A (glutamate ionotropic receptor NMDA type subunit 2A)
- GRIN3A (glutamate ionotropic receptor NMDA type subunit 3A)
- HTR1A (5-hydroxytryptamine receptor 1A)
- KCND2 (potassium voltage-gated channel subfamily D member 2)
- KCNIP2 (potassium voltage-gated channel interacting protein 2)
- OPRM1 (opioid receptor mu 1)
- PCSK2 (proprotein convertase subtilisin/kexin type 2)
- POMC (proopiomelanocortin)
- SCN10A (sodium voltage-gated channel alpha subunit 10)
- SCN1B (sodium voltage-gated channel beta subunit 1)
- SLC6A2 (solute carrier family 6 member 2)
- SLC6A3 (solute carrier family 6 member 3)
- SLC6A4 (solute carrier family 6 member 4)

Identifier: SMP0000671
